Disease: combined oxidative phosphorylation deficiency 60
Species: Rattus norvegicus
Database: Rat Genome Database disease ontology annotations
Description: A combined oxidative phosphorylation deficiency characterized by a complex variable mitochondrial phenotype with sensorineural hearing loss, primary ovarian insufficiency, leukodystrophy, retinopathy, and impaired intellectual development and that has material basis in homozygous or compound heterozygous mutation in the MRPL49 gene on chromosome 11q13.1.
Identifier: DOID:0061404
Synonyms: COXPD60
Parent terms: is a autosomal recessive disease; is a combined oxidative phosphorylation deficiency
Evidence codes: ISO sequence orthology

Genes annotated directly (1):
- Mrpl49 (mitochondrial ribosomal protein L49): ISO from OMIM; ISO from ClinVar PMID:25741868
